Curated Gene Ontology annotations of one organism
Evidence codes: ISS sequence or structural similarity

host cell cytoplasm (cellular component, GO:0030430)
- US12 (ICP47 protein): located in, ISS

host cell nucleus (cellular component, GO:0042025)
- US12: located in, ISS

Organism: Papiine alphaherpesvirus 2
